Disease: inflammatory and toxic neuropathy
Species: Mus musculus
Database: Alliance of Genome Resources disease annotations
Description: A neuropathy that is caused by drug ingestion, drug or chemical abuse, or industrial chemical exposure from the workplace or the environment.
Identifier: DOID:2537
Parent terms: is a neuropathy
Child terms with annotated genes: alcoholic neuropathy (5); polyneuropathy due to drug (2)
Evidence codes: IEA electronic annotation

Associated genes (1):
- Htr2a (5-hydroxytryptamine (serotonin) receptor 2A): implicated via orthology, IEA based on Htr2a (Rno)

Further genes annotated to more specific terms (7):
Grm5, Nr3c1, Igf1r, Ercc4, Igf2, Igf1, Ercc6
